Relations of Homo sapiens SLC35G2 in MSigDB transcription factor motif sets, through Pathway Commons

SLC35G2 has its expression controlled by CEBPA; NF1; PDX1; REST.